# phospholipid biosynthetic process

Organism: Dictyostelium discoideum
Source: Gene Ontology annotations
Aspect: biological process
Evidence codes: IEA electronic annotation; ISS sequence or structural similarity

The chemical reactions and pathways resulting in the formation of a phospholipid, a lipid containing phosphoric acid as a mono- or diester.

Genes annotated directly (2):
- ctps (CTP synthase): acts upstream of or within, ISS
- pgs1 (phosphatidylglycerophosphate synthase 1): acts upstream of or within, ISS

Genes annotated directly: involved in, IEA (9):
- captD (CDP-alcohol phosphatidyltransferase)
- ino1 (inositol-3-phosphate synthase)
- captC (CDP-alcohol phosphatidyltransferase)
- captA (CDP-alcohol phosphatidyltransferase)
- DDB_G0292748 (hypothetical protein)
- DDB_G0276503 (phosphatidylserine decarboxylase)
- captB (CDP-alcohol phosphatidyltransferase)
- DDB_G0284857 (hypothetical protein)
- DDB_G0282337 (hypothetical protein)

Further genes annotated to more specific terms (89):
cdsA, DDB_G0267588, DDB_G0268742, DDB_G0269560, DDB_G0269784, DDB_G0271830, DDB_G0272006, DDB_G0272638, DDB_G0272678, DDB_G0274067, DDB_G0275039, DDB_G0275521, DDB_G0276251, DDB_G0277049, DDB_G0277537, DDB_G0278823, DDB_G0279279, DDB_G0280377, DDB_G0280813, DDB_G0280891, DDB_G0281427, DDB_G0282011, DDB_G0282939, DDB_G0283825, DDB_G0283863,
DDB_G0283947, DDB_G0284423, DDB_G0284687, DDB_G0285681, DDB_G0285689, DDB_G0286115, DDB_G0286479, DDB_G0288175, DDB_G0288293, DDB_G0288315, DDB_G0289233, DDB_G0289259, DDB_G0290221, DDB_G0290229, DDB_G0291332, DDB_G0291370, DDB_G0292190, DDB_G0292666, dgkA, dgtB, dpm2-1, dpm2-2, etnkA, etnkB, fps,
ggps1, I6KA, impa1, ipi, mvd, mvk, pctA, pemtA, pemtB, pigA, pigB, pigC, pigF, pigH, pigK, pigL, pigM, pigN, pigO, pigQ, pigS, pigW, pigX, pikA, pikB,
pikC, pikD, pikE, pikF, pikG, pikH, pip5k3, PIPkinA, pspA, pssA, rpkA, sgkA, sgkB, smp3

Identifier: GO:0008654
Synonyms: phospholipid anabolism; phospholipid biosynthesis; phospholipid formation; phospholipid synthesis
Parent terms: is a phospholipid metabolic process; is a lipid biosynthetic process; is a organophosphate biosynthetic process
Child terms with annotated genes: isopentenyl diphosphate biosynthetic process (5); geranyl diphosphate biosynthetic process (4); geranylgeranyl diphosphate biosynthetic process (1); dolichyl monophosphate biosynthetic process (4); trans, trans-farnesyl diphosphate biosynthetic process (4); glycerophospholipid biosynthetic process (79); dimethylallyl diphosphate biosynthetic process (1); mannosyl-inositol phosphorylceramide biosynthetic process (1); dolichol phosphate mannose biosynthetic process (3)
